# Colon HDC-114 PDB:200093 HDC-114 CRC65

Organism: Homo sapiens
Source: Enrichr library ProteomicsDB 2020
Set type: proteins with high abundance in a cell line or tissue by mass spectrometry
Resource: https://www.proteomicsdb.org/

Genes (388):
ABCB1, ABHD14B, ABRACL, ACAA1, ACAA2, ACO2, ACOT11, ACOT13, ACSS2, ADAT1, AGAP1, AGMAT, AGPAT2, AHDC1, AIFM2, AJUBA, AKR1B10, AKTIP, ALDH1A2, ALDH2, ALDOA, ALDOC, ALKBH2, ALKBH7, ANKRD22,
ANXA13, AP1M2, AP3S2, ARFIP1, ARG2, ARHGAP21, ARHGAP32, ARHGAP39, ARHGEF10L, ARHGEF16, ASS1, ATF2, ATP5PF, ATP8B1, BARD1, BCKDHA, BCL7A, BCOR, BNIP3, BRMS1, BSPRY, C9orf40, CA9, CADPS, CALB1,
CASK, CAT, CBFA2T2, CCND2, CD320, CDCP1, CDH1, CDH17, CDK4, CDKN1A, CDKN1B, CEACAM5, CEACAM6, CES2, CHCHD10, CHCHD4, CHMP4C, CKB, CLDN3, CLDN4, CLN3, CMPK1, CNNM4, COQ5, COXFA4L3,
CRIP1, CSPP1, CSTB, DCAF11, DCAF7, DCTD, DCTPP1, DDAH1, DENND4C, DGAT1, DHRS11, DIP2A, DLG3, DPCD, DPEP1, DSG2, DYNLT3, EFNB2, EIF2S1, ELF3, EPC1, EPCAM, EPHA1, EPHB2, EPS8L1,
EPS8L3, ERO1A, ESRP2, ESRRA, ETHE1, EXPH5, FAAH, FAAP100, FABP1, FABP5, FAM162A, FAT1, FBXO11, FCER1G, FDPS, FH, FHIP1B, FLNB, FLRT3, FRK, FUT4, FXYD3, GALM, GALNT4, GALNT6,
GAN, GATC, GDF15, GFPT1, GLRX5, GMDS, GNE, GOLGA1, GOLIM4, GORASP1, GOT1, GPA33, GPBP1, GPI, GPSM2, GPT2, GPX2, GSKIP, GSTT1, HADH, HDHD3, HECA, HEPH, HEXB, HLCS,
HOOK1, HPGD, HSCB, HSD17B2, HTD2, IDH1, IFNGR1, IFRD1, ITGA6, ITGB4, ITGB6, ITGB8, ITPR3, ITSN1, IVNS1ABP, JAG1, KDM3A, KIAA1191, KIAA1671, KIF13A, KIF1B, KIF1C, KRT20, LAD1, LARP6,
LGALS3, LGALS4, LIAS, LIN54, LLGL2, LMBRD1, LMO7, LMTK2, LONP1, LRRC1, LRRC42, LSS, LTBR, LYST, MAFF, MAGI3, MANSC1, MAOA, MAPK8IP3, MAPRE3, MCAT, ME3, MICALL2, MIER3, MLX,
MLXIP, MMACHC, MOB2, MPZL2, MRPL42, MST1R, MTO1, MTRF1L, MTUS1, MUC13, MVD, MVP, MYH14, MYO5B, NABP2, NBEAL1, NCOA7, NDEL1, NDRG1, NDUFAF6, NEK3, NEO1, NFIB, NGEF, NHSL3,
NIPA1, NUDT5, OASL, OSBP, OTUD7B, OXNAD1, P4HA1, P4HTM, PAFAH2, PANK1, PAPSS2, PATJ, PCBD1, PCCA, PCCB, PCDH1, PCSK9, PDSS2, PDXDC1, PEX6, PFKFB3, PFKFB4, PGAM1, PHF21A, PIGN,
PIR, PKIB, PLA2G4A, PLBD1, PLEK2, PLEKHA6, PLS1, PLXNA2, PLXNB2, PM20D2, PNPO, POF1B, POLD3, POLI, POLL, PPFIA3, PPIP5K1, PRR15, PRSS23, PSAT1, PSMA5, PSMB4, PSMC5, PTMS, PTPRG,
PTPRK, PYROXD1, R3HDM4, RAB17, RASAL1, RAVER2, RBKS, RBM47, REPS2, REST, RFK, RGL2, RILP, RPS6KA1, S100A14, S100P, SACK1B, SACK1G, SAP30L, SDCBP2, SELENBP1, SEMA4B, SERGEF, SERPINB5, SFR1,
SH3RF1, SHMT1, SHROOM3, SIK2, SIRT6, SLC12A2, SLC16A3, SLC25A36, SLC30A5, SLC35A3, SLC35B3, SLC35F2, SLC41A3, SNX13, SNX14, SPHK2, SPINT1, SPINT2, SREBF2, SRI, SSH2, ST14, ST3GAL4, STBD1, STX3,
STXBP6, SULT1A3, TACC2, TAPT1, TBC1D12, TBC1D9B, TBX3, TCF7L2, TEP1, TES, TGFBR2, TJP2, TJP3, TLE1, TMEM128, TMEM161B, TMEM168, TMEM223, TNC, TNFRSF10A, TNRC18, TNRC6C, TNS4, TPCN1, TPMT,
TPPP, TPPP3, TRERF1, TRIM2, TRIM59, TSC22D1, TSEN54, TSLIG3C, TSPAN1, TSPAN8, TST, TTC19, TTC21B, TTC38, TUFM, TYW1, UGDH, UGT1A6, UPF3A, UQCR11, UQCRC1, UQCRFS1, USP40, USP54, VIL1,
VLDLR, VPS13D, VPS4B, WASH6P, WDR45B, YBX2, ZBTB1, ZBTB2, ZBTB7B, ZDHHC6, ZNF316, ZNF644, ZNF703
